Organism: Drosophila melanogaster
Source: FlyEnrichr library GO Biological Process GeneRIF
Set type: genes linked to the term through PubMed papers that mention both

Genes (13):
Adh, Sirt4, N, Ser, mir-277, mnd, Fmr1, WRNexo, elgi, CD98hc, JhI-21, stl, Delta

Set: branched-chain amino acid biosynthetic process (GO:0009082)
